Organism: Homo sapiens
Source: HGNC gene groups

Members (3):
- IGF1R
- INSR
- INSRR

Gene group: Insulin receptor family
Insulin receptors and the related receptor family members, IGF1 receptors and insulin receptor-related receptors are expressed at the cell surface as preformed heterotetramers, each comprising two hemi-receptors composed of one α- and one β-subunit. Each α- and β-subunit and the two α-subunits are cross-linked by disulphide bridges. The extracellular α subunits bind insulin or IGFs. The β-subunits have a tyrosine kinase domain. INSR and IGF1R have high sequence homology in the cytoplasmic tyrosine kinase domain, with greater divergence in the extracellular ligand-binding α-subunits. INSRRs have high homology with INSRs and IGF1Rs in the tyrosine kinase domain, but the extracellular α-subunit is divergent and does not bind insulin or IGFs. INSRRs operate as alkali sensors: exposure to extracellular alkaline pHo (pHo>8.0) causes a conformational change in the α subunit that activates the intracellular tyrosine kinase resulting in Tyr-phosphorylation of the β-subunit with activation of downstream signalling. References: PMID:35766350.
Identifier: HGNC group 3555
Parent terms: subgroup of Receptor tyrosine kinases
